microRNA set: C6orf58
Species: Homo sapiens
Database: miEAA, miRTarBase mature

microRNAs (1):
- hsa-miR-335-5p
